Organism: Homo sapiens
Source: Gene Ontology annotations
Aspect: biological process
Evidence codes: IBA biological aspect of ancestor; IDA direct assay; IEA electronic annotation

Genes annotated directly (5):
- ORMDL1 (ORMDL sphingolipid biosynthesis regulator 1): involved in, IBA
- ABCA2 (ATP binding cassette subfamily A member 2): involved in, IDA (occurs in neuron) PMID:26510981
- RTN4 (reticulon 4): involved in, IEA
- ORMDL3 (ORMDL sphingolipid biosynthesis regulator 3): involved in, IBA
- ORMDL2 (ORMDL sphingolipid biosynthesis regulator 2): involved in, IBA

GO term: intracellular sphingolipid homeostasis
A homeostatic process involved in the maintenance of a steady state level of sphingolipids within a cell.
Identifier: GO:0090156
Synonyms: cellular sphingolipid homeostasis
Parent terms: is a intracellular chemical homeostasis; is a lipid homeostasis
